Organism: Mus musculus
Source: miEAA, miRTarBase mature

microRNAs (2):
- mmu-miR-206-3p
- mmu-miR-21a-5p

microRNA set: Eif4e3
